# Cancer of prostate_Prostate_GSE1413

Organism: Homo sapiens
Source: Harmonizome dataset GEO Signatures of Differentially Expressed Genes for Diseases
Set type: disease perturbation
Association: gene-disease associations by differential expression of gene following disease perturbation
Measurement: gene expression by microarray

Increased expression (300):
SAA1, TMPRSS2, ENO1, GAPDH, ADGRG1, PGK1, LDHA, CHKA, GPI, PIGR, EPCAM, TMEM40, PKM, SLC45A3, DEGS1, EHD4, METRNL, ENPP5, TSPAN1, GCH1, APOF, TPI1, DHCR24, MAP2K1, CYP51A1,
TACSTD2, HK1, PLAT, YWHAZ, TP53INP2, BNIP3, C3orf52, PFKL, CMAS, CTTN, SPINT2, PALM2AKAP2, JUND, CAB39, CEACAM1, TLE5, PFN1, GIPC1, PGAM1, CD2AP, QSOX1, KCNK5, PLEKHB2, TMPRSS4, DDIT4,
EGLN3, ADA, NFE2L1, C22orf15, SPG7, H3C4, LGALS3BP, BSG, DRAM2, LIMA1, TXNRD1, VILL, PSCA, POMP, BID, AKT1, HK2, POLR3C, BPNT1, MGARP, TCIRG1, RELL1, RGS2, GIPC2, FAM162A,
NIBAN1, TAPBP, ATP1B1, MYO5B, GLMP, DNAJC5, PTPN18, HEXA, ASB11, ERGIC3, PIPOX, NPC2, ALDOA, FABP5, GUSB, PTDSS2, TSPAN33, MFGE8, PARP12, MIF, TECPR1, POR, ABCA3, OGDH, JPT1,
PYGB, KRT19, ASRGL1, GPD2, INSIG2, LITAF, TCEAL8, PREP, SMARCE1, NDUFA3, ERO1A, CD81, ARF5, PLD3, SLC39A8, ATP6AP1, SLC27A4, BACE2, PCSK7, PGD, KRT18, PGM2, CXCL16, CAP1, ARPC4,
SCAMP1, PRSS37, H2BC17, GCC1, ATF3, IFIT2, FAM3D, PRKCH, G6PD, SPECC1, SLC60A1, ISOC1, LSR, WFDC2, RFK, MPP3, RASSF3, VAT1, VPS53, H4C16, RRP7A, IFIT1B, CDH1, ENAH, APBA3,
NEK6, NFIL3, CDKN2B, HIGD1A, GALNT7, DGAT2, HMG20B, SNTB2, JUN, CD9, GUK1, PTPRJ, UBAP1, TECR, MRPL54, PAFAH1B3, CTSD, PAK1, PCYOX1, PEG10, DAGLB, RRM2, DPCD, FZD6, MANSC1,
CEMIP2, PHLDA1, TXNIP, WDR1, TNFRSF21, GAK, EHD1, GBA1, CD3D, SNX10, EMP2, SQOR, MLLT1, TJP3, EIF2AK3, ELL, CD55, LPGAT1, ATG5, SLC44A4, TMX2, PTGES, PITPNA, MYO1C, LGMN,
MTA3, GDPD1, PIP4K2C, DAPK3, AR, APLP2, GADD45B, FUCA1, NPEPPS, ACE, TSPAN13, ATP6V0C, TMPRSS13, CTSV, GNE, MACROH2A1, PTP4A1, LYPD8, NSDHL, UCP2, SH3BGRL2, YWHAH, ADORA2B, ATP6V0B, AGAP3,
NDUFV3, KRT8, S100A14, CGNL1, TALDO1, COQ7, EGLN1, LPIN2, H4C9, NUPR1, TOR3A, NIPAL2, PTGES3, CLDN7, FCAMR, SLC2A1, SPTLC2, HIGD2A, PTGR1, CLSTN1, SLC15A4, FBXO6, ZNF688, RAB3IP, SIGMAR1,
HCK, TGIF1, ELF3, ARPC1B, SLC67A1, TMEM45A, RANGAP1, SAT1, MAN2B2, BTG2, FAM20B, CDC34, NOG, RND2, AKIRIN1, LASP1, CCDC93, CDC37, NAGLU, B4GALNT2, TNFAIP2, CHRNA3, H2BC10, TRAPPC6A, SHKBP1,
MVP, SIRAL1, TMCC3, HIP1, BAG6, CIRSR, ACOT13, OCLN, PFDN2, IDI1, GDE1, S100A10, SIX1, GMPR, JARID2, ADPRH, ZBTB32, CLPB, PI4K2A, MAP1LC3A, ANXA4, SNRNP70, TAPBPL, CMPK1, CLDN3

Decreased expression (300):
CELA1, CEBPA, NUDT3, ADAM22, TMEM39A, EMB, COL6A2, GCAT, RPS13, TGFB3, NOTCH1, COPS9, CD151, SEC31A, SEC16A, SEC61G, RPS14, RPL5, CNN2, FDXR, NPDC1, ITGA6, ACTG1, TPST1, COL4A2,
SLC18A1, IMPDH1, SEC61A1, MAPK13, NANS, LLGL2, CCND1, PSAP, MCAT, GOLM1, PLXNB2, PKP1, SPCS3, USO1, RPS3, BLTP3B, SLC38A1, BNIPL, PNPLA8, ECI1, WNT8B, TPRG1L, MUS81, NME2, TCTA,
LIMD1, MYLIP, SUSD2, ILK, NDUFB8, SLC48A1, RPS6KB2, CAMK2G, COX19, POLR2C, RACK1, TMEM184C, FBXO32, PAPSS1, RPS5, ANGEL2, AOX1, ICA1, CSDC2, DTX2, LZTS2, GIGYF2, HDDC2, NINJ1, ADGRL1,
CACFD1, POMGNT1, COL4A1, JTB, SMPD1, XPO4, MERTK, TINAGL1, REEP5, COL5A1, LCLAT1, NSMCE4A, TBL1XR1, SLCO3A1, CKS1B, TAGLN, LGR5, FRAT2, MXRA8, MTX1, COL6A1, EEF1G, IBSP, ABCE1, POLD2,
VTA1, RPL10, TTC28, UBL3, HIBADH, SELENOP, SLC39A13, U2AF2, BCAM, SMTN, SPRY1, RTKN, SEC24C, COQ9, DHRS7, TIMP4, SLC37A4, KCNA2, PTGR3, RHBDD1, KCNK3, GNAT2, TMEM165, RPS2, MRPS16,
SPEG, ABHD14A, ZNF703, PDE1A, HSD11B1, BCAR3, PPCDC, SNX3, DPM2, LCN2, IFTAP, FLNA, SLC19A1, TNS1, ACTB, ASXL1, WDR74, PDGFA, SCD, MED8, SLC38A10, NAXD, PIGF, COL1A2, MARCHF5,
TM4SF1, CNN1, SH3GLB1, UQCRFS1, NARS1, POLR2G, EXT2, SLC35B1, PRPF8, SUB1, NOA1, RPL7A, S100A4, REXO2, KRT5, MRRF, INPPL1, SLC50A1, CYP4V2, MFAP4, OSBP, ATG4B, MRPS31, CCND2, CHAC1,
ERCC5, RCL1, PTP4A3, ANLN, PNP, SDHB, BCCIP, UFC1, RNF181, ITPRID2, MLXIPL, YIF1A, RAP1GDS1, MTSS1, ADH1C, TACR3, FHL1, ACP6, FIG4, LAMC1, TUBA1B, FST, TMEM160, LIMCH1, CCNT1,
MGAT1, KDR, RPSA, PLEC, AQP1, IMMP1L, LDHB, AZGP1, VPS11, PRPSAP1, PRADC1, TMA7, MAPK8IP3, IGFBP2, LYPLA2, GRHL1, CAV1, TRIOBP, TNFRSF1A, FPGS, ENTREP3, NABP2, COX18, B3GAT3, ARAP1,
ABCC10, CYB5R4, FERRY3, ALDH1A1, TGM2, TXNL4A, SEC23B, DOCK1, STX1A, MYCBP2, RPL26, CAMK1D, GNG11, SEC24D, CYP2F1, LBP, MED23, ZNRF1, MORN4, BICC1, SPARC, COPZ1, SLC16A11, ART3, KYAT3,
GSTP1, CHCHD7, C3orf70, SMC1A, TMEM176B, NOTUM, ARID2, GDAP2, COPB1, IFRD2, PENK, COL18A1, ACAD9, OLFM1, GART, IARS1, CPSF4, SET, KCMF1, HSPB1, SSR3, MRPL39, LAMTOR3, RPL6, SLC41A1,
CDR2L, MCRIP1, BMP1, GZMA, AFG1L, MEPE, CABLES1, SMPD2, PCCA, ATP2A2, ARHGEF12, THAP11, ACTG2, HINT1, PHLDB1, EIF4EBP1, RYK, SLC22A1, L2HGDH, TMEM11, ITGB5, RPF2, SAMD4A, SUN2, VPS28

Study: GSE1413
Link: http://www.ncbi.nlm.nih.gov/geo/query/acc.cgi?acc=GSE1413
